Organism: Bos taurus
Source: Gene Ontology annotations
Aspect: biological process
Evidence codes: IEA electronic annotation; ISS sequence or structural similarity

Genes annotated directly (1):
- THOC5 (THO complex subunit 5): involved in, ISS; IEA

Genes annotated directly: involved in, IEA (4):
IL31RA, RXRA, MYH9, BMP4

GO term: monocyte differentiation
The process in which a relatively unspecialized myeloid precursor cell acquires the specialized features of a monocyte.
Identifier: GO:0030224
Synonyms: monocyte cell differentiation
Parent terms: is a myeloid leukocyte differentiation; is a mononuclear cell differentiation
